EIF2C3
Homo sapiens, Enrichr library BioPlex 2017

Set type: proteins that physically interact with the named protein or belong to its complex
Resource: http://bioplex.hms.harvard.edu/

Genes (11):
AP3M1, HSP90AA5P, AP3S1, LONRF3, AP3B1, ANKMY2, HSP90AA1, HSP90AB4P, AP3D1, HSP90AB3P, FKBP5
